PMC8940898-41525 2022 296 MOESM1 ESM.xlsx-S6 MR B2-geneid NR3C2
Homo sapiens, Enrichr library Rummagene transcription factors

Study: PMC8940898
Set type: gene sets mined from supplementary tables of open-access papers
Resource: https://rummagene.com/

Genes (15):
- CCR1 (C-C motif chemokine receptor 1)
- CCR2 (C-C motif chemokine receptor 2)
- CCR3 (C-C motif chemokine receptor 3)
- CCR5 (C-C motif chemokine receptor 5)
- CCR9 (C-C motif chemokine receptor 9)
- CCRL2 (C-C motif chemokine receptor like 2)
- CXCR6 (C-X-C motif chemokine receptor 6)
- FYCO1 (FYVE and coiled-coil domain autophagy adaptor 1)
- LRRC2 (leucine rich repeat containing 2)
- LTF (lactotransferrin)
- LZTFL1 (leucine zipper transcription factor like 1)
- SACM1L (SAC1 like phosphatidylinositide phosphatase)
- SLC6A20 (solute carrier family 6 member 20)
- TMIE (transmembrane inner ear)
- XCR1 (X-C motif chemokine receptor 1)
